Organism: Homo sapiens
Source: Harmonizome dataset CCLE Cell Line Gene CNV Profiles
Set type: cell line
Association: gene-cell line associations by copy number variation of gene across cell lines
Measurement: copy number variation by microarray

High copy number (292):
TTC22, LOC641367, ZNF100, LINC00664, ZNF429, C2CD4B, MIR190A, LACTB, RPS27L, APH1B, RAB8B, CA12, TLN2, ZNF676, HAPLN4, TM6SF2, NCAN, BORCS8-MEF2B, ARMC6, BORCS8, NR2C2AP, RFXANK, MEF2B, TMEM161A, SLC25A42,
MAU2, SUGP1, TMEM178B, ZNF43, MGC15885, TPM1, ZNF98, ZNF729, USP3, HSPB3, GATAD2A, PDE4DIP, MIR581, DSTNP2, RPL13P5, ZNF208, ZNF492, GOLGA2P9, ZNF257, SNX18, ZNF99, ZNF708, ZNF738, ZNF493, RPSA2,
ZNF681, ZNF675, R3HDM1, NRCAM, LRRC4C, ARL15, MRGPRX1, CFHR2, OR4F13P, LIPC, GOLGA8A, CFHR4, SERPINA9, PPP4R3C, UTRN, MIR1233-1, MIR1233-2, VENTXP1, MAGEB18, MAGEB6, MAGEB10, DCAF8L2, KRT19, KRT15, DCAF8L1,
ISL2, SCARNA23, TYRO3P, FBXO22-AS1, FBXO22, NRG4, CIMAP1C, MIR4313, DNM1P35, ARX, POLA1, C2CD4A, LOC100288814, FAM9A, SUPT20HL1, PDK3, PCYT1B, GOLGA6A, MAN2C1, MIR631, NEIL1, COMMD4, GOLGA6D, GOLGA6C, PRMT2IP, GEMIN8,
EGFL6, TMEM266, ZFX-AS1, EIF2S3, SUPT20HL2, PRDX4, CBLL2, YY2, ETFA, SHROOM2, VPS13C, UBL7-DT, UBL7, LOC91450, SH2D7, LOC283731, GLRA2, PPCDC, TCEANC, SCAMP5, IDH3A, CSPG4, SNX33, CIB2, LOC645752,
PTCHD1, ISLR2, ISLR, VCX3B, FAM9B, ANOS1, STRA6, CXorf58, ZFX, KLHL15, ACOT9, PHEX, PHEX-AS1, CNKSR2, SIN3A, CHEK2P2, SEMA7A, CYP11A1, LOC729739, CAGE1, TBC1D2B, UBE2Q2, EDC3, IMP3, CLK3,
SCAMP2, ARID3B, MPI, FAM219B, MOSPD2, FANCB, RPP25, COX5A, OFD1, RAB9A, TRAPPC2, SNUPN, PTPN9, HCN4, GPR143, CLCN4, DDX53, APOO, SMPX, MBTPS2, KLHL34, CCDC33, TSPAN3, RBPMS, ACSBG1,
HEXA-AS1, DNAJA4, SKIC8, VCX2, REREP3, HYKK, CHRNA5, PSMA4, CYP1A1, CYP1A2, IREB2, ST20-AS1, MIR4513, LMAN1L, ULK3, CSK, CPLX3, VEGFD, ASB11, PIGA, MTHFS, ST20-MTHFS, ST20, ASB9, GPM6B,
NEO1, REC114, NPTN, AMELX, HCCS, TBL1X, WWC3, SAT1, SMS, LOC253044, LINC00597, LINGO1, PSTPIP1, RBPMS2, MIR1272, PLEKHO2, PIF1, INSYN1, CD276, TBC1D21, LINC00319, MIR651, OR4N4, CRABP1, MINAR1,
EIF1AX, SCARNA9L, RPS6KA3, BEND2, CHRNA3, CHRNB4, STOML1, ADAMTS7, MORF4L1, CTSH, LOC145837, MIR629, TLE3, MIR184, AP1S2, INE2, CA5B, ZRSR2, CLTRN, BMX, BCL2A1, TMED3, LINC00593, FGF12, LINC00927,
MIR630, TMEM202, HEXA, ADPGK-AS1, GOLGA6L6, HIGD2B, IGDCC3, PCLAF, OAZ2, TRIP4, LINC00313, RCN2, LOXL1, LOXL1-AS1, PDCD7, OR4N3P, CLPX, KBTBD13, UBAP1L, SPG21, ANKDD1A, ZNF609, OR4M2, CILP, GOLGA6B,
MSL3, LOC729609, MAP7D2, MIR23C, SCML1, RAI2, RPLP1, KIF23, RASGRF1, LOC646938, ANKRD34C, MIR4767, ACE2, EWSAT1, ARIH1, MYO9A

Low copy number (311):
RETREG1, ZNF788P, SLFN5, ATG14, AXIN1, HCRTR1, RTN1, CLCC1, MSR1, LINC00273, TPH2, MIPOL1, SYNPR, LOC285593, SYNPR-AS1, LYSMD3, ATP13A3, GP5, ATP13A3-DT, LSG1, FAM43A, C9, TTC14, DNAJC19, ZNF639,
GNB4, MFN1, KCNMB3, USP13, NDUFB5, MRPL47, HES1, LINC00887, LOC647323, DPPA2P3, SERPINI2, PDCD10, ZBBX, LRRC77P, GLRA1, WDR49, BCHE, SERPINI1, GOLIM4, MIR551B, RASSF3, BCKDHB, ACTL6A, CCDC39, FXR1,
PEX5L, RAB3C, F5, NUP210L, CPN2, LOC100507391, IL36RN, SLC25A26, LINC00992, C1orf162, OVGP1, WDR77, ATP5PB, LINC01160, RAP1A, DDX20, INKA2-AS1, LRRC15, SHISAL1, CX3CR1, DEFB126, DEFB125, TMEM44-AS1, FAM153A, GFRAL,
ACER3, TRIB3, NRSN2, RBCK1, DECR2, DEFB129, DEFB128, DEFB132, ZCCHC3, C20orf96, ELAVL2, MTUS1, KCND3, LMO7, STAU2, TBC1D20, CAD, TMEM44, KIF1B, FAM27B, MIR5587, LINC00235, MIR3176, CAPN15, SOX12,
AMPH, NME4, LOC100134368, INKA2, PIK3CA, ATP13A4, BCAS3, PLGRKT, AQP7P1, OR2T35, RAB11FIP3, ADORA3, FAM124A, SERPINE3, MIR5693, OR2T34, ACAP2, CCDC83, NCKAP5, INTS6, RBMS3, TMEM163, EGFEM1P, DEFB127, CCNA1,
SERTM1, RFXAP, EXOSC8, ALG5, MAB21L1, AK8, MIR4436A, BCL11B, MYO3B, MDFI, TMEM132C, TAF1B, PRKN, CCDC169, SCD5, PCAT1, GABRA3, POSTN, SOHLH2, SPART-AS1, CSNK1A1L, SPART, SUPT20H, LINC00547, ANKRD20A1,
UFM1, NHLRC3, MIR4305, LINC00548, LINC00332, LINC00366, KBTBD7, MIR320D1, KBTBD6, PROSER1, STOML3, CCDC169-SOHLH2, ROR1, MIR621, MRPS31, BCYRN1, OR7E37P, NAA16, MTRF1, FAM149A, SUGT1P3, WBP4, RNFT2, SMAD9, SMIM2-IT1,
KCTD4, NUFIP1, ANKRD11, MIR5006, COG6, TSC22D1-AS1, LINC00330, ELF1, GTF2F2, FRG1, VWA8-AS1, AKAP11, FAM216B, ING2, LOC389247, NRAD1, TPT1, SNORA31, SLC25A30, COG3, WWC2-AS2, CIBAR1P2, TPT1-AS1, PATJ, SLC25A15,
GPALPP1, CFAP97, SERP2, TSC22D1, FOXO1, NLGN1, CLDN24, CLDN22, WWC2, TNFSF11, TRAPPC11, LACC1, RWDD4, CDKN2AIP, LINC00571, DNAJC15, LINC00457, ANKRD37, LRP2BP, SLC25A4, RGCC, CASP3, SIAH3, KANK1, HLA-DRB6,
CCDC122, CBY2, SLED1, LINC01093, CTAGE10P, MIR3613, KCNRG, TRIM13, MIR16-1, MIR548I3, SPRYD7, SUCLA2, NUDT15, MED4-AS1, MED4, MLNR, CCDC110, CFAP96, UFSP2, LINC00563, ZC3H13, CPB2-AS1, CPB2, RUBCNL, LOC728175,
VWA8, DCLK1, MIR3945, LOC731424, HNRNPCL1, LOC649330, CENPU, ERICH6B, ARL11, EBPL, MIR15A, TRPC4, PHF11, CDADC1, SETDB2, ITM2B, ANKRD30A, TPTE2P5, SNX25, PDLIM3, PRAMEF2, STOX2, KPNA3, ST13P4, DLEU2,
DLEU1, PRIMPOL, HELT, LCP1, HSP90AA4P, LINC00598, MGC45800, ATP8A2, RNU6-66P, LHFPL6, ESD, CYSLTR2, MIR1305, FNDC3A, TLR3, AGAP1, LRBA, RCBTB1, RB1-DT, LINC00462, NBEA, ACSL1, DCTD, HTR2A, CARD19,
FREM2, IRF2, XKR4, LRCH1, CAB39L, TYW1, FGF13, TMEM200A, PARD3, FRMD4A, ENPP6

Gene set: ALEXANDERCELLS
cell line derived from liver (Cancer Cell Line Encyclopedia)
